CRIP1
Homo sapiens, Harmonizome dataset Pathway Commons Protein-Protein Interactions

cysteine-rich protein 1 (intestinal). Cysteine-rich intestinal protein (CRIP) belongs to the LIM/double zinc finger protein family, members of which include cysteine- and glycine-rich protein-1 (CSRP1; MIM 123876), rhombotin-1 (RBTN1; MIM 186921), rhombotin-2 (RBTN2; MIM 180385), and rhombotin-3 (RBTN3; MIM 180386). CRIP may be involved in intestinal zinc transport (Hempe and Cousins, 1991 [PubMed 1946385]).[supplied by OMIM, Mar 2008] (NCBI Entrez Gene Database, 1396)

Link: http://www.ncbi.nlm.nih.gov/gene/1396
Set type: interacting protein
Association: protein-protein associations from low-throughput or high-throughput protein-protein interaction data
Measurement: association by data aggregation

Genes (6):
SH3GL3, GPRASP1, UBC, HAP1, CD81, VOPP1
